PMC8068315-NIHMS1689264-supplement-3.xlsx-1 HighSel Up-Gene
Homo sapiens, Enrichr library Rummagene signatures

Study: PMC8068315
Set type: gene sets mined from supplementary tables of open-access papers
Resource: https://rummagene.com/

Labelled up (48):
- ABL1 (ABL proto-oncogene 1, non-receptor tyrosine kinase)
- ATM (ATM serine/threonine kinase)
- BRD3 (bromodomain containing 3)
- CAMK1 (calcium/calmodulin dependent protein kinase I)
- CDC7 (cell division cycle 7)
- CDK10 (cyclin dependent kinase 10)
- CDK15 (cyclin dependent kinase 15)
- CTDSP2 (CTD small phosphatase 2)
- DCLK3 (doublecortin like kinase 3)
- DUSP11 (dual specificity phosphatase 11)
- DUSP2 (dual specificity phosphatase 2)
- EGFR (epidermal growth factor receptor)
- FER (FER tyrosine kinase)
- GRK2 (G protein-coupled receptor kinase 2)
- INPP5D (inositol polyphosphate-5-phosphatase D)
- INSR (insulin receptor)
- KSR1 (kinase suppressor of ras 1)
- MAP2K5 (mitogen-activated protein kinase kinase 5)
- MAP3K1 (mitogen-activated protein kinase kinase kinase 1)
- MAP3K9 (mitogen-activated protein kinase kinase kinase 9)
- NME1 (NME/NM23 nucleoside diphosphate kinase 1)
- NME7 (NME/NM23 family member 7)
- NTRK3 (neurotrophic receptor tyrosine kinase 3)
- PAK1 (p21 (RAC1) activated kinase 1)
- PBK (PDZ binding kinase)
- PDK1 (pyruvate dehydrogenase kinase 1)
- PI4K2B (phosphatidylinositol 4-kinase type 2 beta)
- PIK3R2 (phosphoinositide-3-kinase regulatory subunit 2)
- PIM3 (Pim-3 proto-oncogene, serine/threonine kinase)
- PLPPR3 (phospholipid phosphatase related 3)
- PPM1B (protein phosphatase, Mg2+/Mn2+ dependent 1B)
- PPM1J (protein phosphatase, Mg2+/Mn2+ dependent 1J)
- PPP1CA (protein phosphatase 1 catalytic subunit alpha)
- PPP1R12A (protein phosphatase 1 regulatory subunit 12A)
- PPP1R18 (protein phosphatase 1 regulatory subunit 18)
- PPP1R3D (protein phosphatase 1 regulatory subunit 3D)
- PPP2CB (protein phosphatase 2 catalytic subunit beta)
- PPP2R5C (protein phosphatase 2 regulatory subunit B'gamma)
- PPP6C (protein phosphatase 6 catalytic subunit)
- PRKCZ (protein kinase C zeta)
- PSKH1 (protein serine kinase H1)
- PTPA (protein phosphatase 2 phosphatase activator)
- PTPRE (protein tyrosine phosphatase receptor type E)
- PTPRN (protein tyrosine phosphatase receptor type N)
- TESK1 (testis associated actin remodelling kinase 1)
- TGFBR1 (transforming growth factor beta receptor 1)
- TSSK3 (testis specific serine kinase 3)
- WNK3 (WNK lysine deficient protein kinase 3)
